methyltransferase activity
Bos taurus, Gene Ontology annotations

Catalysis of the transfer of a methyl group to an acceptor molecule.

Identifier: GO:0008168
Parent terms: is a transferase activity, transferring one-carbon groups
Child terms with annotated genes: C-methyltransferase activity (5); N-methyltransferase activity (93); O-methyltransferase activity (21); S-methyltransferase activity (8); RNA methyltransferase activity (60); protein methyltransferase activity (89); S-adenosylmethionine-dependent methyltransferase activity (155); DNA-methyltransferase activity (3); 5,10-methylenetetrahydrofolate-dependent methyltransferase activity (2)
Aspect: molecular function
Evidence codes: IBA biological aspect of ancestor; IEA electronic annotation; ISS sequence or structural similarity

Genes annotated directly (4):
- ECE2 (endothelin converting enzyme 2): enables, ISS; IEA
- EEF1AKMT3 (EEF1A lysine methyltransferase 3): enables, ISS; IEA
- F1N7H2: enables, IBA
- TRMT11 (tRNA methyltransferase 11 homolog): enables, IEA; IBA

Genes annotated directly: enables, IEA (69):
- ALKBH8 (alkB homolog 8, tRNA methyltransferase)
- ASMT (acetylserotonin O-methyltransferase)
- ASMTL (acetylserotonin O-methyltransferase like)
- BCDIN3D (BCDIN3 domain containing RNA methyltransferase)
- BHMT (betaine--homocysteine S-methyltransferase)
- BHMT2 (betaine--homocysteine S-methyltransferase 2)
- CMTR1 (cap methyltransferase 1)
- CMTR2 (cap methyltransferase 2)
- COQ5 (coenzyme Q5, methyltransferase)
- DNMT1 (DNA methyltransferase 1)
- DNMT3A (DNA methyltransferase 3 alpha)
- DNMT3B (DNA methyltransferase 3 beta)
- DOT1L (DOT1 like histone lysine methyltransferase)
- DPH5 (diphthamide biosynthesis 5)
- EEF1AKMT1 (EEF1A lysine methyltransferase 1)
- EEF1AKMT2 (EEF1A lysine methyltransferase 2)
- EHMT1 (euchromatic histone lysine methyltransferase 1)
- FBL (fibrillarin)
- FBLL1 (fibrillarin like rRNA 2'-O-methyltransferase 1)
- FTSJ1 (FtsJ RNA 2'-O-methyltransferase 1)
- FTSJ3 (FtsJ RNA 2'-O-methyltransferase 3)
- HEMK1 (HemK methyltransferase family member 1)
- HEMK2 (HemK methyltransferase 2, ETF1 glutamine and histone H4 lysine)
- HNMT (histamine N-methyltransferase)
- INMT (indolethylamine N-methyltransferase)
- LCMT1 (leucine carboxyl methyltransferase 1)
- LCMT2 (leucine carboxyl methyltransferase 2)
- LOC132344461 (probable bifunctional dTTP/UTP pyrophosphatase/methyltransferase protein)
- MEPCE (methylphosphate capping enzyme)
- METTL15 (methyltransferase like 15)
- METTL16 (methyltransferase 16, RNA N6-adenosine)
- METTL17 (methyltransferase like 17)
- METTL2A (methyltransferase 2A, tRNA N3-cytidine)
- METTL4 (methyltransferase 4, N6-adenosine)
- METTL5 (methyltransferase 5, N6-adenosine)
- METTL6 (methyltransferase 6, tRNA N3-cytidine)
- METTL8 (methyltransferase 8, tRNA N3-cytidine)
- MGMT (O-6-methylguanine-DNA methyltransferase)
- MRM1 (mitochondrial rRNA methyltransferase 1)
- MRM2 (mitochondrial rRNA methyltransferase 2)
- MRM3 (mitochondrial rRNA methyltransferase 3)
- MTR (5-methyltetrahydrofolate-homocysteine methyltransferase)
- NNMT (nicotinamide N-methyltransferase)
- NOP2 (NOP2 nucleolar protein)
- NSUN2 (NOP2/Sun RNA methyltransferase 2)
- NSUN3 (NOP2/Sun RNA methyltransferase 3)
- NSUN4 (NOP2/Sun RNA methyltransferase 4)
- NSUN5 (NOP2/Sun RNA methyltransferase 5)
- NSUN6 (NOP2/Sun RNA methyltransferase 6)
- NSUN7 (NOP2/Sun RNA methyltransferase family member 7)
- NTMT1 (N-terminal Xaa-Pro-Lys N-methyltransferase 1)
- NTMT2 (N-terminal Xaa-Pro-Lys N-methyltransferase 2)
- PNMT (phenylethanolamine N-methyltransferase)
- PRMT2 (protein arginine methyltransferase 2)
- PRMT3 (protein arginine methyltransferase 3)
- PRMT5 (protein arginine methyltransferase 5)
- PRMT7 (protein arginine methyltransferase 7)
- RRP8 (ribosomal RNA processing 8)
- SAMTOR (S-adenosylmethionine sensor upstream of mTORC1)
- SETD7 (SET domain containing 7, histone lysine methyltransferase)
- SETDB1 (SET domain bifurcated histone lysine methyltransferase 1)
- SPOUT1 (SPOUT domain containing methyltransferase 1)
- SUV39H1 (SUV39H1 histone lysine methyltransferase)
- TGS1 (trimethylguanosine synthase 1)
- TRDMT1 (tRNA aspartic acid methyltransferase 1)
- TRMT10A (tRNA methyltransferase 10A)
- TRMT13 (tRNA methyltransferase 13 homolog)
- TRMT44 (tRNA methyltransferase 44 homolog)
- ZCCHC4 (zinc finger CCHC-type containing 4)

Further genes annotated to more specific terms (110):
A0AAA9SSU7 A0ABI0NL44 ANTKMT AS3MT ASH1L ATPSCKMT BUD23 CAMKMT CARM1 CARNMT1 COMT COMTD1 COQ3 CSKMT DCPH1 DIMT1 EEF2KMT EHMT2 EMG1 ETFBKMT EZH1 EZH2 FBXO11 FDXACB1 G3X834
GAMT GNMT HENMT1 HPD ICMT KDM6B KMT2A KMT2B KMT2C KMT2D KMT5A KMT5B KMT5C LOC112443696 METTL1 METTL13 METTL14 METTL18 METTL21A METTL21C METTL21E METTL22 METTL23 METTL25B METTL3
METTL9 NDUFAF5 NDUFAF7 NSD1 NSD2 NSD3 PCIF1 PCMT1 PCMTD1 PCMTD2 PEMT PRDM16 PRDM2 PRDM6 PRDM8 PRDM9 PRMT1 PRMT6 PRMT8 PRMT9 RNMT SETD1A SETD1B SETD2 SETD3
SETD4 SETD5 SETD6 SETDB2 SETMAR SMYD1 SMYD2 SMYD3 SMYD5 SUV39H2 TARBP1 TFB1M TFB2M THUMPD2 THUMPD3 TMT1A TMT1B TOMT TP53BP1 TPMT TRMT1 TRMT10B TRMT10C TRMT1L TRMT2A
TRMT5 TRMT61A TRMT61B TRMT9B TSLIG3A TSLIG3B TYMS TYW2 TYW3 VCPKMT
